Organism: Rattus norvegicus
Source: Reactome, Enrichment Map gene sets
Note: members projected from human orthologs

Genes (21):
ENSRNOG00000062927, ENSRNOG00000066901, H2ab2, H2ac10, H2ac18, H2ac4, H2aj, H2ax, H2az2, H2bc1, H2bc12, H2bc27, H3c15, H3f3b, H4c1, Hist1h2bc, Hist1h2bo, Hist1h2bq, Rrp8, Sirt1, Suv39h1

Pathway: SIRT1 negatively regulates rRNA expression
Identifier: 10185541
